# autosomal recessive intellectual developmental disorder 52

Organism: Caenorhabditis elegans
Source: Alliance of Genome Resources disease annotations
Evidence codes: IEA electronic annotation

An autosomal recessive intellectual developmental disorder that has material basis in homozygous mutation in the LMAN2L gene on chromosome 2q11.

Associated genes (1):
- ile-2 (L-type lectin-like domain-containing protein): implicated via orthology, IEA based on LMAN2L (Hsa)

Identifier: DOID:0081215
Synonyms: intellectual disability, autosomal recessive 52; mental retardation, autosomal recessive 52; MRT52
Parent terms: is a autosomal recessive intellectual developmental disorder
